# glycosphingolipid metabolic process

Organism: Gallus gallus
Source: Gene Ontology annotations
Aspect: biological process
Evidence codes: IEA electronic annotation

The chemical reactions and pathways involving glycosphingolipids, any compound with residues of sphingoid and at least one monosaccharide.

Genes annotated directly (1):
- ST6GALNAC6 (ST6 N-acetylgalactosaminide alpha-2,6-sialyltransferase 6): involved in, IEA

Further genes annotated to more specific terms (31):
- CLN6 (ceroid-lipofuscinosis, neuronal 6, late infantile, variant)
- HEXB (hexosaminidase subunit beta)
- B3GALT2 (beta-1,3-galactosyltransferase 2)
- GBA2 (glucosylceramidase beta 2)
- LOC107050229 (glucosylceramidase-like)
- NEU2 (neuraminidase 2)
- SPTLC1 (serine palmitoyltransferase long chain base subunit 1)
- GLA (galactosidase alpha)
- B3GALT1 (beta-1,3-galactosyltransferase 1)
- ST3GAL2 (ST3 beta-galactoside alpha-2,3-sialyltransferase 2)
- UGCG (UDP-glucose ceramide glucosyltransferase)
- ST6GALNAC5 (ST6 N-acetylgalactosaminide alpha-2,6-sialyltransferase 5)
- ST8SIA6 (ST8 alpha-N-acetyl-neuraminide alpha-2,8-sialyltransferase 6)
- FA2H (fatty acid 2-hydroxylase)
- GM2A (GM2 ganglioside activator)
- LOC107049673 (glucosylceramidase-like)
- GAL3ST1 (galactose-3-O-sulfotransferase 1)
- KDSR (3-ketodihydrosphingosine reductase)
- ST6GALNAC4 (ST6 N-acetylgalactosaminide alpha-2,6-sialyltransferase 4)
- GALC (galactosylceramidase)
- B4GALT5 (beta-1,4-galactosyltransferase 5)
- TM9SF2 (transmembrane 9 superfamily member 2)
- B4GALT4 (beta-1,4-galactosyltransferase 4)
- B4GALT3 (beta-1,4-galactosyltransferase 3)
- GLB1 (galactosidase beta 1)
- UGT8L (UDP glycosyltransferase 8 like)
- HEXA (hexosaminidase subunit alpha)
- ST3GAL3 (ST3 beta-galactoside alpha-2,3-sialyltransferase 3)
- B4GALT6 (beta-1,4-galactosyltransferase 6)
- NEU4 (sialidase 4)
- NEU3 (neuraminidase 3)

Identifier: GO:0006687
Synonyms: glycosphingolipid metabolism
Parent terms: is a glycolipid metabolic process; is a sphingolipid metabolic process
Child terms with annotated genes: ganglioside metabolic process (16); globoside metabolic process (1); glycosylceramide metabolic process (12); glycosphingolipid biosynthetic process (16); glycosphingolipid catabolic process (12)
